# MHC class II receptor activity

Organism: Macaca mulatta
Source: Gene Ontology annotations
Aspect: molecular function
Evidence codes: IEA electronic annotation

Combining with an MHC class II protein complex and transmitting the signal from one side of the membrane to the other to initiate a change in cell activity.

Genes annotated directly (3):
- CD3D (CD3 delta subunit of T-cell receptor complex): contributes to, IEA
- CD3E (CD3 epsilon subunit of T-cell receptor complex): contributes to, IEA
- CD3G (CD3 gamma subunit of T-cell receptor complex): contributes to, IEA

Identifier: GO:0032395
Parent terms: is a transmembrane signaling receptor activity; is a immune receptor activity
